Organism: Caenorhabditis elegans
Source: WormBase phenotype annotations

Genes whose perturbation gives this phenotype (3):
- cdk-1 (Cyclin-dependent kinase 1): (RNAi) WBPaper00005599
- memi-3 (MEiosis-to-MItosis transition associated): (RNAi) WBPaper00005599
- gfat-2 (glutamine--fructose-6-phosphate transaminase (isomerizing)): (RNAi) WBPaper00005599

Phenotype: one cell shape defective early emb
One-cell embryos have an altered shape.
Identifier: WBPhenotype:0001176
Parent terms: is a embryonic morphology defective early emb
